Disease: Charcot-Marie-Tooth disease type 2
Species: Xenopus laevis
Database: Alliance of Genome Resources disease annotations
Description: A Charcot-Marie-Tooth disease characterized by abnormalities in the axon of the peripheral nerve cell.
Identifier: DOID:0050539
Synonyms: Charcot-Marie-Tooth disease, type II; Charcot-Marie-Tooth, type 2; hereditary motor and sensory neuropathy Guadalajara neuronal type; hereditary motor and sensory neuropathy Okinawa type; hereditary motor and sensory neuropathy type 2; hereditary motor and sensory neuropathy type II
Parent terms: is a Charcot-Marie-Tooth disease
Child terms with annotated genes: Charcot-Marie-Tooth disease axonal type 2JJ (2); Charcot-Marie-Tooth disease type 2KK (2); Charcot-Marie-Tooth disease type 2B1 (2); Charcot-Marie-Tooth disease type 2J (2); Charcot-Marie-Tooth disease type 2I (2); Charcot-Marie-Tooth disease type 2B (2); Charcot-Marie-Tooth disease type 2R (2); Charcot-Marie-Tooth disease axonal type 2F (2); Charcot-Marie-Tooth disease type 2D (2); Charcot-Marie-Tooth disease type 2E (2); Charcot-Marie-Tooth disease axonal type 2K (3); Charcot-Marie-Tooth disease type 2Y (2); Charcot-Marie-Tooth disease axonal type 2P (2); Charcot-Marie-Tooth disease axonal type 2Q (1); Charcot-Marie-Tooth disease axonal type 2S (1); Charcot-Marie-Tooth disease axonal type 2U (2); Charcot-Marie-Tooth disease axonal type 2L (2); Charcot-Marie-Tooth disease axonal type 2X (1); Charcot-Marie-Tooth disease axonal type 2N (1); Charcot-Marie-Tooth disease axonal type 2V (1); Charcot-Marie-Tooth disease type 2B2 (1); Charcot-Marie-Tooth disease axonal type 2CC (2); Charcot-Marie-Tooth disease axonal type 2Z (2); Charcot-Marie-Tooth disease axonal type 2C (3); autosomal dominant distal hereditary motor neuronopathy 2 (2); Charcot-Marie-Tooth disease type 2DD (2); Charcot-Marie-Tooth Disease, Type 2A (4)
Evidence codes: IEA electronic annotation

Associated genes (7):
- mfn2.L (mitofusin 2 L homeolog): implicated via orthology, IEA based on MFN2 (Hsa)
- rab7a.S (RAB7A, member RAS oncogene family S homeolog): implicated via orthology, IEA based on RAB7A (Hsa)
- cox18.L (cytochrome c oxidase assembly factor COX18r L homeolog): implicated via orthology, IEA based on COX18 (Hsa)
- rab7a.L (RAB7A, member RAS oncogene family L homeolog): implicated via orthology, IEA based on RAB7A (Hsa)
- insc.L (INSC, spindle orientation adaptor protein L homeolog): implicated via orthology, IEA based on INSC (Hsa)
- mfn2.S (mitofusin 2 S homeolog): implicated via orthology, IEA based on MFN2 (Hsa)
- dars2.L (aspartyl-tRNA synthetase 2, mitochondrial L homeolog): implicated via orthology, IEA based on DARS2 (Hsa)

Further genes annotated to more specific terms (43):
- aars1.L (alanyl-tRNA synthetase 1 L homeolog)
- arhgap19.L (Rho GTPase activating protein 19 L homeolog)
- arhgap19.S (Rho GTPase activating protein 19 S homeolog)
- atp1a1.L (ATPase Na+/K+ transporting subunit alpha 1 L homeolog)
- atp1a1.S (ATPase Na+/K+ transporting subunit alpha 1 S homeolog)
- bag3.L (BAG cochaperone 3 L homeolog)
- bag3.S (BAG cochaperone 3 S homeolog)
- dhtkd1.L (dehydrogenase E1 and transketolase domain containing 1 L homeolog)
- gars1.L (glycyl-tRNA synthetase 1 L homeolog)
- gars1.S (glycyl-tRNA synthetase 1 S homeolog)
- gdap1.L (ganglioside induced differentiation associated protein 1 L homeolog)
- hspb1.L (heat shock protein family B (small) member 1 L homeolog)
- hspb1.S (heat shock protein family B (small) member 1 S homeolog)
- hspb8.L (heat shock protein family B (small) member 8 L homeolog)
- hspb8.S (heat shock protein family B (small) member 8 S homeolog)
- ighmbp2.L (immunoglobulin mu DNA binding protein 2 L homeolog)
- jph1.L (junctophilin 1 L homeolog)
- jph1.S (junctophilin 1 S homeolog)
- kif1b.L (kinesin family member 1B L homeolog)
- kif1b.S (kinesin family member 1B S homeolog)
- lmna.L (lamin A/C L homeolog)
- lmna.S (lamin A/C S homeolog)
- lrsam1.L (leucine rich repeat and sterile alpha motif containing 1 L homeolog)
- lrsam1.S (leucine rich repeat and sterile alpha motif containing 1 S homeolog)
- mars1.L (methionyl-tRNA synthetase 1 L homeolog)
- mars1.S (methionyl-tRNA synthetase 1 S homeolog)
- morc2.L (MORC family CW-type zinc finger 2 L homeolog)
- morc2.S (MORC family CW-type zinc finger 2 S homeolog)
- mpz.L (myelin protein zero L homeolog)
- mpz.S (myelin protein zero S homeolog)
- naglu.L (N-acetylglucosaminidase, alpha L homeolog)
- nefh.L (neurofilament heavy chain L homeolog)
- nefh.S (neurofilament heavy chain S homeolog)
- nefl.L (neurofilament light chain L homeolog)
- nefl.S (neurofilament light chain S homeolog)
- pnkp.S (polynucleotide kinase 3'-phosphatase S homeolog)
- spg11.L (SPG11, spatacsin vesicle trafficking associated L homeolog)
- trim2.L (tripartite motif containing 2 L homeolog)
- trim2.S (tripartite motif containing 2 S homeolog)
- trpv4.L (transient receptor potential cation channel, subfamily V, member 4 L homeolog)
- trpv4.S (transient receptor potential cation channel, subfamily V, member 4 S homeolog)
- vcp.L (valosin containing protein L homeolog)
- vcp.S (valosin containing protein S homeolog)
